Organism: Drosophila melanogaster
Source: Alliance of Genome Resources curated wild-type expression

Genes expressed here (1):
- ppk (pickpocket): (adult stage, in situ reporter) PMID:19249272

Further genes annotated to more specific terms (5):
dpr1, VGlut, nSyb, NaCP60E, smid

Structure: mesothoracic nerve
Any nerve (FBbt:00005105) that is part of some mesothoracic segment (FBbt:00000018).
Identifier: FBbt:00002103
Parent terms: is a nerve; part of mesothoracic segment
Child terms with annotated genes: adult anterior dorsal mesothoracic nerve (2); adult posterior dorsal mesothoracic nerve (1); wing nerve (3)
